# Spine

Organism: Mus musculus
Source: miEAA, miRWalk Organs mature

microRNAs (2):
- mmu-miR-134-5p
- mmu-miR-140-5p
